regulation of synapse maturation
Homo sapiens, SynGO

GO term: GO:0090128

Annotated genes (13):
- VPS35 (VPS35 retromer complex component): PMID 26521016 (intacttissue, cultneuron, em, confocal, knockout, overexpression, antibody)
- ROCK1 (Rho associated coiled-coil containing protein kinase 1): PMID 30826947 (intacttissue, cultneuron, em, confocal, patchclamp, knockout)
- CAMK2B (calcium/calmodulin dependent protein kinase II beta): PMID 17404223 (intacttissue, cellfree, em, 2photon, frap, wb, rnai, overexpression)
- ROCK2 (Rho associated coiled-coil containing protein kinase 2): PMID 30826947 (intacttissue, cultneuron, em, confocal, patchclamp, knockout)
- CLSTN1 (calsyntenin 1): PMID 24966372 (intacttissue, cultneuron, confocal, patchclamp, field, wb, knockout, antibody)
- NEFL (neurofilament light chain): PMID 25232125 (intacttissue, confocal, knockout)
- PAK1;PAK2;PAK3: PMID 15295021 (intacttissue, generic, knockout)
- ADGRB3 (adhesion G protein-coupled receptor B3): PMID 25611509 (intacttissue, confocal, patchclamp, knockout, overexpression, antibody)
- NRG2 (neuregulin 2): PMID 26674872 (intacttissue, patchclamp, rnai, overexpression)
- C1QL2 (complement C1q like 2): PMID 25611509 (intacttissue, confocal, patchclamp, knockout, rnai, antibody)
- CNTNAP1 (contactin associated protein 1): PMID 33148880 (intacttissue, generic, knockout)
- YWHAZ (tyrosine 3-monooxygenase/tryptophan 5-monooxygenase activation protein zeta): PMID 16959763 (cultneuron, wffluo, overexpression)
- EXOC2 (exocyst complex component 2): PMID 12575951 (intacttissue, confocal, knockout)
